# abnormal maxillary frontal process morphology

Organism: Mus musculus
Source: Mouse Genome Informatics, Mammalian Phenotype annotations of single-gene genotypes

any structural anomaly of the upward extension from the body of the maxilla which articulates with the frontal bone; the frontal process has a vertical ridge which constitutes the medial border of the orbit (anterior lacrimal crest); posteriorly it forms the lacrimal groove together with the lacrimal bone; superomedially it is in close contact with the anterior ethmoidal sinuses

Genes whose perturbation gives this phenotype (1):
- Gli2 (GLI-Kruppel family member GLI2): Gli2<tm1Blnw>/Gli2<tm1Blnw> PMID:19056373

Identifier: MP:0030301
Synonyms: abnormal frontal process of the maxilla morphology; abnormal maxilla frontal process morphology; abnormal processus frontalis maxillae moprhology
Parent terms: is a abnormal maxilla morphology
